Organism: Mus musculus
Source: Gene Ontology annotations
Aspect: biological process
Evidence codes: IBA biological aspect of ancestor; IDA direct assay; IEA electronic annotation; IMP mutant phenotype; ISO sequence orthology; ISS sequence or structural similarity

Genes annotated directly (10):
- Ctsh (cathepsin H): involved in, IMP (has input Sftpb) PMID:14766755; IEA; ISO
- Cwh43 (cell wall biogenesis 43 C-terminal homolog): acts upstream of or within, IMP PMID:34380733
- H13 (histocompatibility 13): involved in, ISS; IBA; IEA; ISO
- Napsa (napsin A aspartic peptidase): involved in, IMP (has input Sftpb) PMID:14766755; IEA; ISO
- Rhbdd1 (rhomboid domain containing 1): involved in, IDA (part of retrograde protein transport, ER to cytosol) PMID:22795130; IEA; ISO; ISS PMID:18953687; 1 more
- Sppl2a (signal peptide peptidase like 2A): involved in, IMP PMID:33239420; ISS; IBA; IEA; 1 more
- Sppl2b (signal peptide peptidase like 2B): involved in, ISS; IBA; IEA; ISO
- Sppl2c (signal peptide peptidase 2C): involved in, IBA
- Sppl3 (signal peptide peptidase 3): involved in, ISS; IBA; IEA; ISO
- Tmprss6 (transmembrane serine protease 6): involved in, ISS; ISO

Genes annotated directly: involved in, IEA; ISO (4):
- Afg3l2 (AFG3-like AAA ATPase 2)
- Clpp (caseinolytic mitochondrial matrix peptidase proteolytic subunit)
- Parl (presenilin associated, rhomboid-like)
- Ret (ret proto-oncogene)

Further genes annotated to more specific terms (26):
Adam10, Adam17, Adam19, Adam9, Aph1a, Aph1b, Aph1c, Bace1, Bace2, Dag1, Erap1, Gm7324, Mbtps1, Mbtps2, Mmp7, Myh9, Ncstn, P2rx7, Prkcq, Prtn3, Psen1, Psen2, Psenen, Rbmx, Rbmxl1,
Tgfb1

GO term: membrane protein proteolysis
The proteolytic cleavage of a transmembrane protein leading to the release of its intracellular or ecto-domains.
Identifier: GO:0033619
Parent terms: is a proteolysis
Child terms with annotated genes: membrane protein ectodomain proteolysis (26); membrane protein intracellular domain proteolysis (15)
